Cell type: Cartex, Brain
Species: Mus musculus
Database: singleCellBase
Papers: DISC:a highly scalable and accurate inference of gene expression and structure for single-cell transcriptomes using semi-supervised deep learning
Tissue: Brain

Markers, PMID 32650816 (1):
- Satb2 (special AT-rich sequence binding protein 2)
